# hypophosphatemic nephrolithiasis/osteoporosis

Organism: Rattus norvegicus
Source: Rat Genome Database disease ontology annotations
Evidence codes: ISO sequence orthology

A kidney disease that is characterized by formation of renal calcium stones or bone demineralization.

Genes annotated directly (1):
- Nherf1 (NHERF family PDZ scaffold protein 1): ISO from ClinVar PMID:25741868

Further genes annotated to more specific terms (2):
Slc34a1, Slc5a2

Identifier: DOID:0080655
Synonyms: DOMINANT HYPOPHOSPHATEMIA WITH NEPHROLITHIASIS OR OSTEOPOROSIS
Parent terms: is a hypophosphatemia; is a calcium oxalate nephrolithiasis; is a osteoporosis; is a kidney disease
Child terms with annotated genes: hypophosphatemic nephrolithiasis/osteoporosis 1 (2); hypophosphatemic nephrolithiasis/osteoporosis 2 (1)
